Disease: hypobetalipoproteinemia
Species: Rattus norvegicus
Database: Rat Genome Database disease ontology annotations
Description: A hypolipoproteinemia characterized by permanently low levels of apolipoprotein B and LDL cholesterol resulting from an impaired ability to absorb and transport fats.
Identifier: DOID:1390
Synonyms: familial hypobetalipoproteinemia; FHBL; hypo beta lipoproteinemia; hypo beta lipoproteinemias; hypobetalipoproteinemias
Parent terms: is a hypolipoproteinemia
Child terms with annotated genes: chylomicron retention disease (3); familial hypobetalipoproteinemia 2 (2); familial hypobetalipoproteinemia 1 (2); abetalipoproteinemia (2)
Evidence codes: ISO sequence orthology

Genes annotated directly (3):
- Apob (apolipoprotein B): ISO from ClinVar PMID:11940084; ISO PMID:16728468 | susceptibility, ISO PMID:3473077
- Apoc2 (apolipoprotein C2): ISO PMID:2242096
- Pcsk9 (proprotein convertase subtilisin/kexin type 9): ISO from ClinVar PMID:11668641; ISO PMID:16619215

Further genes annotated to more specific terms (6):
- Mttp (microsomal triglyceride transfer protein)
- Angptl3 (angiopoietin-like 3)
- Dcdc2a (doublecortin domain containing 2a)
- Sar1b (secretion associated, Ras related GTPase 1B)
- Pitpna (phosphatidylinositol transfer protein, alpha)
- Lipa (lipase A, lysosomal acid type)
